equilibrioception
Rattus norvegicus, Gene Ontology annotations

The series of events required for an organism to receive an orientational stimulus, convert it to a molecular signal, and recognize and characterize the signal. Equilibrioception refers to a combination of processes by which an organism can perceive its orientation with respect to gravity. In animals, stimuli come from labyrinth system of the inner ears, monitoring the direction of motion; visual stimuli, with information on orientation and motion; pressure receptors, which tell the organism which body surfaces are in contact with the ground; and proprioceptive cues, which report which parts of the body are in motion.

Identifier: GO:0050957
Synonyms: sensory perception of orientation with respect to gravity
Parent terms: is a sensory perception; part of neuromuscular process controlling balance
Child terms with annotated genes: detection of mechanical stimulus involved in equilibrioception (2); proprioception involved in equilibrioception (1)
Aspect: biological process
Evidence codes: IBA biological aspect of ancestor; IEA electronic annotation; ISO sequence orthology

Genes annotated directly (7):
- Ankfn1 (ankyrin-repeat and fibronectin type III domain containing 1): acts upstream of or within, ISO
- Cdh23 (cadherin-related 23): involved in, ISO
- Clrn1 (clarin 1): involved in, IBA; ISO
- Myo7a (myosin VIIA): involved in, ISO
- Pcdh15 (protocadherin related 15): involved in, IEA; ISO
- Ush1c (USH1 protein network component harmonin): involved in, IEA; ISO
- Ush1g (USH1 protein network component sans): involved in, IEA; ISO

Further genes annotated to more specific terms (2):
Pou4f1, Sox2
